Organism: Danio rerio
Source: Alliance of Genome Resources disease annotations
Evidence codes: IEA electronic annotation

Associated genes (2):
- brf1a (BRF1 general transcription factor IIIB subunit a): implicated via orthology, IEA based on BRF1 (Hsa), BRF1 (Sce)
- brf1b (BRF1 general transcription factor IIIB subunit b): implicated via orthology, IEA based on BRF1 (Hsa), BRF1 (Sce)

Disease: cerebellofaciodental syndrome
A syndrome that is characterized by delayed development, intellectual disability, abnormal facial and dental findings, and cerebellar hypoplasia and that has material basis in homozygous or compound heterozygous mutation in the BRF1 gene on chromosome 14q32.
Identifier: DOID:0080898
Synonyms: BRF1-RELATED CONDITION; cerebellar-facial-dental syndrome; CFDS
Parent terms: is a autosomal recessive disease; is a cerebellar ataxia; is a intellectual disability; is a tooth disease; is a syndrome; is a Facies; is a Developmental Disabilities
